peristalsis
Canis lupus familiaris, Gene Ontology annotations

A wavelike sequence of involuntary muscular contraction and relaxation that passes along a tubelike structure, such as the intestine, impelling the contents onwards.

Identifier: GO:0030432
Parent terms: is a phasic smooth muscle contraction
Aspect: biological process
Evidence codes: IEA electronic annotation

Genes annotated directly (2):
- NEUROG1 (neurogenin 1): involved in, IEA
- TIFAB (TIFA inhibitor): involved in, IEA
